Organism: Homo sapiens
Source: ChEA3 tissue library, adipose
Content: genes co-expressed with the factor in samples of this tissue

Co-expressed genes (300):
MRPL45P1, CYP2S1, VENTXP5, RP11-402P6.12, EEF1A2, MAGEA2, SAGE1, LHX1, MAGEA10, PASD1, HS6ST3, HOMER2P1, CT45A10, CD44, NR1H4, PRAME, CT45A5, MAGEA3, CSAG4, PRDM13, MAGEA12, CSAG1, KRT86, TPTE, MAGEA11,
CSAG2, DLK1, TYRP1, FAM133A, TUFMP1, FBXL21P, MAGEC2, IGHVII-44-2, MCIDAS, MAGEA6, TP53TG3C, GAGE12F, GAGE12G, ENPP7, AC133551.1, PIEZO2, TSPY5P, MAGEA1, FAM8A2P, MAGEC1, CTD-2134P3.2, DGAT2L7P, SLC27A6, CT83, GAGE12C,
GAGE12D, PAGE1, CH17-53B9.2, EN2, GAGE2A, IGHV7-40, TAS2R38, NEUROG2, MAGEA5P, NKX2-6, KRT81, PPM1E, DSCR8, FOXR2, CT45A1, RP11-215A19.2, DSCR4, MEIOB, STRA6, CIMIP2C, RP11-570J4.1, IGHVII-33-1, GAGE2E, RP11-341D18.2, MAGEA2B,
NXF2, GAGE13, HTR7, CFHR4, TMEM82, TRPA1, TOX2, CYP26A1, NF1P10, CACNG6, CXorf49, CXorf49B, CT45A3, ETV4, GAGE1, NLRP4, CH17-60O17.1, SSX6P, CELSR1, NEFH, NFYAP1, COLEC10, TEX13C, TNFSF11, NPBWR1,
IGHVIII-38-1, IGHV3-41, SLC25A24P2, IGHV3-47, ABCC4, MDK, IGHV3-38, HSPA5, PLEKHG4B, DNER, BAGE5, MGAT5B, GAGE12J, C4B_2, RAC1P9, HS6ST2, SPANXD, GABRA2, RP11-462H3.2, CACNG7, L1CAM, CT45A8, RP11-408E5.4, GDF1, DRD2,
RP11-540B6.3, ASNSP1, HPS3, ITGA2, RP11-114H23.3, AC103563.4, C1QL1, HYOU1, RP11-167P23.2, IL6ST, GTSF1, GAPDHP14, XAGE1A, RP11-313M3.1, ACY3, ARL14EPL, UGT3A2, FZD9, COX6CP13, TFAP2A, TDRD9, NPTX1, ITGA3, PKM, BAGE2,
HTR2C, CCNJL, GBX1, OSMR, LZTS1, SPANXB1, CSAG3, SPANXA1, SPANXA2, CT45A9, HSPA9, CLPSL2, STMN3, RP1-273G13.2, SEL1L3, RXFP3, HOXD13, LYPD6B, GABRA3, KRT8P7, SEPTIN4, OR52E6, AC005336.5, SPANXC, RP11-540B6.2,
PDZD4, CFAP77, BAZ1B, NBPF6, ADGRE1, CTBP2P1, HERC2P10, NOX3, SYNGR3, KRT8P30, GAGE10, RPS6P8, GRAMD4P4, TP53TG3F, RP11-402P6.13, ALX4, PDIA4, DLL3, TGM2, CH17-60O17.11, IGHVII-44-2D, FTLP12, AC103563.3, FAM169A, RP11-811I15.1,
KCNH3, MAP3K9, MED15P1, IGSF3, B3GNT3, PRNP, IGHV3-36, BPIFA2, AC103563.2, OOEP, AB019438.66, IGHV3-33-2, GALNT9, DUX4L35, HSP90AB1, FLNA, C1QL4, TUBA3C, HLA-A, CHGB, RP11-589M2.1, RP11-810K23.7, CDH13, SSX9P, RP11-34H11.3,
NBPF4, AP003385.2, F7, HPCAL1, GTF2IP6, OR51B4, RHOBTB3, CBX2, VANGL2, RNF24, RNF212, F12, CNNM1, ENO1, ZIC2, ANKRD63, NPY, POTEA, HOXC13, SSU72P1, AHCYP8, AGRN, ADRA1D, IGLON5, NSUN7,
APOBEC3F, IGHV1-45, GZMM, RP3-407E4.4, CGB3, HLA-DRB9, GANAB, TEX19, UQCRHP4, WNT6, CTC-422A18.2, HOXB9, TMX4, FAM90A16, ICAM5, RPSAP46, CCNO, RP11-160N1.8, OLIG2, FBLL1, HCN2, DLK2, KCNS1, DNAAF3, AMMECR1LP1,
AHRR, SELENOV, TM9SF2, RP11-411G2.1, FAM90A9, CERS1, CAMK1G, CT47A7, NOTUM, DZIP1, TES, OR7E122P, DNAJC3, POU4F1, ZNF853, ESX1, DUSP9, MAJIN, AL356585.1, AL356585.2, QRFPR, RMI2, VAT1L, APOBEC3G, EPOP

Transcription factor: NKX2-4 (NK2 homeobox 4)
